Organism: Saccharomyces cerevisiae S288C
Source: Saccharomyces Genome Database phenotype annotations

Genes whose perturbation gives this phenotype (285):
- ABF1: null, heterozygous diploid, systematic mutation set PMID:14718172
- AFR1: null, heterozygous diploid, systematic mutation set PMID:14718172
- AHA1: null, heterozygous diploid, systematic mutation set PMID:14718172
- AHC1: null, heterozygous diploid, systematic mutation set PMID:14718172
- AHP1: null, heterozygous diploid, systematic mutation set PMID:14718172
- ALY1: null, heterozygous diploid, systematic mutation set PMID:14718172
- APL6 (AP-3 complex subunit beta): null, heterozygous diploid, systematic mutation set PMID:14718172
- APM2: null, heterozygous diploid, systematic mutation set PMID:14718172
- ARF1: null, heterozygous diploid, systematic mutation set PMID:14718172
- ARL3: null, heterozygous diploid, systematic mutation set PMID:14718172
- ART10 (Art10p): null, heterozygous diploid, systematic mutation set PMID:14718172
- ART5: null, heterozygous diploid, systematic mutation set PMID:14718172
- ARV1: null, heterozygous diploid, systematic mutation set PMID:14718172
- ATG39 (Atg39p): null, heterozygous diploid, systematic mutation set PMID:14718172
- ATG40: null, heterozygous diploid, systematic mutation set PMID:14718172
- BFR1 (Bfr1p): null, heterozygous diploid, systematic mutation set PMID:14718172
- BFR2: null, heterozygous diploid, systematic mutation set PMID:14718172
- BMH2: null, heterozygous diploid, systematic mutation set PMID:14718172
- BOP2: null, heterozygous diploid, systematic mutation set PMID:14718172
- BUD21: null, heterozygous diploid, systematic mutation set PMID:14718172
- BUR2: null, heterozygous diploid, systematic mutation set PMID:14718172; null, classical genetics, increased sensitivity to treatment with imipramine at the MIC75 concentration where 390 μM is the MI PMID:28087837
- CAD1: null, heterozygous diploid, systematic mutation set PMID:14718172
- CAF40: null, heterozygous diploid, systematic mutation set PMID:14718172
- CAN1 (arginine permease CAN1): null, heterozygous diploid, systematic mutation set PMID:14718172
- CCR4: null, heterozygous diploid, systematic mutation set PMID:14718172
- CDA1: null, heterozygous diploid, systematic mutation set PMID:14718172
- CDA2: null, heterozygous diploid, systematic mutation set PMID:14718172
- CDC39: null, heterozygous diploid, systematic mutation set PMID:14718172
- CDC5: null, heterozygous diploid, systematic mutation set PMID:14718172
- CDC50: null, heterozygous diploid, systematic mutation set PMID:14718172
- CEF1: null, heterozygous diploid, systematic mutation set PMID:14718172
- CKA1: null, heterozygous diploid, systematic mutation set PMID:14718172
- CKA2: null, heterozygous diploid, systematic mutation set PMID:14718172
- CKB1: null, heterozygous diploid, systematic mutation set PMID:14718172
- CKB2: null, heterozygous diploid, systematic mutation set PMID:14718172
- CLB6: null, heterozygous diploid, systematic mutation set PMID:14718172
- CLN2 (cyclin CLN2): null, heterozygous diploid, systematic mutation set PMID:14718172
- CMG1: null, heterozygous diploid, systematic mutation set PMID:14718172
- CMR2: null, heterozygous diploid, systematic mutation set PMID:14718172
- COX17: null, heterozygous diploid, systematic mutation set PMID:14718172
- CRM1: null, heterozygous diploid, systematic mutation set PMID:14718172
- CTS2: null, heterozygous diploid, systematic mutation set PMID:14718172
- CWH41: null, heterozygous diploid, systematic mutation set PMID:14718172
- DBF4: null, heterozygous diploid, systematic mutation set PMID:14718172
- DDL1: null, heterozygous diploid, systematic mutation set PMID:14718172
- DFG10: null, heterozygous diploid, systematic mutation set PMID:14718172
- DGR2: null, heterozygous diploid, systematic mutation set PMID:14718172
- DMA1: null, heterozygous diploid, systematic mutation set PMID:14718172
- DOP1: null, heterozygous diploid, systematic mutation set PMID:14718172
- DUG1: null, heterozygous diploid, systematic mutation set PMID:14718172
- DUG3: null, heterozygous diploid, systematic mutation set PMID:14718172
- EAF1: null, heterozygous diploid, systematic mutation set PMID:14718172
- ECI1: null, heterozygous diploid, systematic mutation set PMID:14718172
- ECM38: null, heterozygous diploid, systematic mutation set PMID:14718172
- EFM4: null, heterozygous diploid, systematic mutation set PMID:14718172
- EGD1: null, heterozygous diploid, systematic mutation set PMID:14718172
- ELO3: null, heterozygous diploid, systematic mutation set PMID:14718172
- ENT5: null, heterozygous diploid, systematic mutation set PMID:14718172
- ERG1: null, heterozygous diploid, systematic mutation set PMID:14718172
- ERG25: null, heterozygous diploid, systematic mutation set PMID:14718172
- ESA1: null, heterozygous diploid, systematic mutation set PMID:14718172
- ESC1: null, heterozygous diploid, systematic mutation set PMID:14718172
- EST2: null, heterozygous diploid, systematic mutation set PMID:14718172
- EXG1: null, heterozygous diploid, systematic mutation set PMID:14718172
- FCF1: null, heterozygous diploid, systematic mutation set PMID:14718172
- FRQ1: null, heterozygous diploid, systematic mutation set PMID:14718172
- GFA1: null, heterozygous diploid, systematic mutation set PMID:14718172
- GFD2: null, heterozygous diploid, systematic mutation set PMID:14718172
- GGA2: null, heterozygous diploid, systematic mutation set PMID:14718172
- GIR2: null, heterozygous diploid, systematic mutation set PMID:14718172
- GLR1: null, heterozygous diploid, systematic mutation set PMID:14718172
- GPI2: null, heterozygous diploid, systematic mutation set PMID:14718172
- GRE3: null, heterozygous diploid, systematic mutation set PMID:14718172
- GTT2: null, heterozygous diploid, systematic mutation set PMID:14718172
- GUF1: null, heterozygous diploid, systematic mutation set PMID:14718172
- GYP1: null, heterozygous diploid, systematic mutation set PMID:14718172
- HEM1: null, heterozygous diploid, systematic mutation set PMID:14718172
- HIP1: null, heterozygous diploid, systematic mutation set PMID:14718172
- HRR25: null, heterozygous diploid, systematic mutation set PMID:14718172
- HSC82: null, heterozygous diploid, systematic mutation set PMID:14718172
- HSP82: null, heterozygous diploid, systematic mutation set PMID:14718172
- HSV2: null, heterozygous diploid, systematic mutation set PMID:14718172
- HTZ1: null, heterozygous diploid, systematic mutation set PMID:14718172
- IGO1: null, heterozygous diploid, systematic mutation set PMID:14718172
- IMH1: null, heterozygous diploid, systematic mutation set PMID:14718172
- IOC2: null, heterozygous diploid, systematic mutation set PMID:14718172
- IOC4: null, heterozygous diploid, systematic mutation set PMID:14718172
- IPT1: null, heterozygous diploid, systematic mutation set PMID:14718172
- KES1: null, heterozygous diploid, systematic mutation set PMID:14718172
- KOG1: null, heterozygous diploid, systematic mutation set PMID:14718172
- KTR6: null, heterozygous diploid, systematic mutation set PMID:14718172
- LAG2 (Lag2p): null, heterozygous diploid, systematic mutation set PMID:14718172
- LCB1 (serine C-palmitoyltransferase LCB1): null, heterozygous diploid, systematic mutation set PMID:14718172
- LFT1: null, heterozygous diploid, systematic mutation set PMID:14718172
- LIN1: null, heterozygous diploid, systematic mutation set PMID:14718172
- LSM12: null, heterozygous diploid, systematic mutation set PMID:14718172
- LSM2: null, heterozygous diploid, systematic mutation set PMID:14718172
- MEC3: null, heterozygous diploid, systematic mutation set PMID:14718172
- MEH1: null, heterozygous diploid, systematic mutation set PMID:14718172
- MET12: null, heterozygous diploid, systematic mutation set PMID:14718172
- MET30: null, heterozygous diploid, systematic mutation set PMID:14718172
- MET31 (Met31p): null, heterozygous diploid, systematic mutation set PMID:14718172
- MIG2: null, heterozygous diploid, systematic mutation set PMID:14718172
- MLH1: null, heterozygous diploid, systematic mutation set PMID:14718172
- MNL2: null, heterozygous diploid, systematic mutation set PMID:14718172
- MRM1: null, heterozygous diploid, systematic mutation set PMID:14718172
- MRPL1 (mitochondrial 54S ribosomal protein uL1m MRPL1): null, heterozygous diploid, systematic mutation set PMID:14718172
- MRPL15: null, heterozygous diploid, systematic mutation set PMID:14718172
- MRPL25: null, heterozygous diploid, systematic mutation set PMID:14718172
- MRX6: null, heterozygous diploid, systematic mutation set PMID:14718172
- MSH1: null, heterozygous diploid, systematic mutation set PMID:14718172
- MSM1: null, heterozygous diploid, systematic mutation set PMID:14718172
- MUK1: null, heterozygous diploid, systematic mutation set PMID:14718172
- MUP3 (Mup3p): null, heterozygous diploid, systematic mutation set PMID:14718172
- NAT3: null, heterozygous diploid, systematic mutation set PMID:14718172
- NCR1: null, heterozygous diploid, systematic mutation set PMID:14718172
- NDE1: null, heterozygous diploid, systematic mutation set PMID:14718172
- NEL1: null, heterozygous diploid, systematic mutation set PMID:14718172
- NEO1: null, heterozygous diploid, systematic mutation set PMID:14718172
- NGG1: null, classical genetics, increased sensitivity to treatment with imipramine at the MIC75 concentration where 390 μM is the MI PMID:28087837
- NHA1 (Nha1p): null, heterozygous diploid, systematic mutation set PMID:14718172
- NKP2: null, heterozygous diploid, systematic mutation set PMID:14718172
- NMA2: null, heterozygous diploid, systematic mutation set PMID:14718172
- NNT1: null, heterozygous diploid, systematic mutation set PMID:14718172
- NOP56: null, heterozygous diploid, systematic mutation set PMID:14718172
- NTF2: null, heterozygous diploid, systematic mutation set PMID:14718172
- NUP57: null, heterozygous diploid, systematic mutation set PMID:14718172
- OPI8 (Dubious open reading frame; unlikely to encode a functional protein, based on available experimental and comparative sequence data; partially overlaps verified gene DID2/YKR035W-A): null, heterozygous diploid, systematic mutation set PMID:14718172
- OXR1: null, heterozygous diploid, systematic mutation set PMID:14718172
- PAF1: null, classical genetics, increased sensitivity to treatment with imipramine at the MIC75 concentration where 390 μM is the MI PMID:28087837
- PAN3: null, heterozygous diploid, systematic mutation set PMID:14718172
- PAT1: null, classical genetics, increased sensitivity to treatment with imipramine at the MIC50 concentration where 390 μM is the MI PMID:28087837
- PBP1: null, heterozygous diploid, systematic mutation set PMID:14718172
- PCT1: null, heterozygous diploid, systematic mutation set PMID:14718172
- PDR1: null, heterozygous diploid, systematic mutation set PMID:14718172
- PDR15: null, heterozygous diploid, systematic mutation set PMID:14718172
- PDR5: null, heterozygous diploid, systematic mutation set PMID:14718172
- PEP3 (tethering complex subunit PEP3): null, heterozygous diploid, systematic mutation set PMID:14718172
- PEX12: null, heterozygous diploid, systematic mutation set PMID:14718172
- PEX22: null, heterozygous diploid, systematic mutation set PMID:14718172
- PNG1: null, heterozygous diploid, systematic mutation set PMID:14718172
- POM34: null, heterozygous diploid, systematic mutation set PMID:14718172
- PRO1: null, heterozygous diploid, systematic mutation set PMID:14718172
- PRP21: null, heterozygous diploid, systematic mutation set PMID:14718172
- PRY2: null, heterozygous diploid, systematic mutation set PMID:14718172
- PSD1: null, heterozygous diploid, systematic mutation set PMID:14718172
- PTM1: null, heterozygous diploid, systematic mutation set PMID:14718172
- PUT7: null, heterozygous diploid, systematic mutation set PMID:14718172
- QNS1: null, heterozygous diploid, systematic mutation set PMID:14718172
- RAP1: null, heterozygous diploid, systematic mutation set PMID:14718172
- RCF1: null, heterozygous diploid, systematic mutation set PMID:14718172
- RCY1: null, heterozygous diploid, systematic mutation set PMID:14718172
- RDS1: null, classical genetics, increased sensitivity to treatment with imipramine at the MIC75 concentration where 390 μM is the MI PMID:28087837
- RFC3: null, heterozygous diploid, systematic mutation set PMID:14718172
- RFT1: null, heterozygous diploid, systematic mutation set PMID:14718172
- RFX1: null, heterozygous diploid, systematic mutation set PMID:14718172
- RHO4: null, heterozygous diploid, systematic mutation set PMID:14718172
- RIM101: null, classical genetics, increased sensitivity to treatment with imipramine at the MIC75 concentration where 390 μM is the MI PMID:28087837
- RKM5: null, heterozygous diploid, systematic mutation set PMID:14718172
- RLI1: null, heterozygous diploid, systematic mutation set PMID:14718172
- RPA190: null, heterozygous diploid, systematic mutation set PMID:14718172
- RPB10: null, heterozygous diploid, systematic mutation set PMID:14718172
- RPC31: null, heterozygous diploid, systematic mutation set PMID:14718172
- RPL32: null, heterozygous diploid, systematic mutation set PMID:14718172
- RPS0A: null, heterozygous diploid, systematic mutation set PMID:14718172
- RPS13: null, heterozygous diploid, systematic mutation set PMID:14718172
- RPS21A: null, heterozygous diploid, systematic mutation set PMID:14718172
- RPS22B: null, heterozygous diploid, systematic mutation set PMID:14718172
- RPS23A: null, heterozygous diploid, systematic mutation set PMID:14718172
- RPS23B: null, heterozygous diploid, systematic mutation set PMID:14718172
- RPS28A: null, heterozygous diploid, systematic mutation set PMID:14718172
- RPS28B: null, heterozygous diploid, systematic mutation set PMID:14718172
- RPS30A: null, heterozygous diploid, systematic mutation set PMID:14718172
- RPS4B (40S ribosomal protein eS4 RPS4B): null, heterozygous diploid, systematic mutation set PMID:14718172
- RPS8A: null, heterozygous diploid, systematic mutation set PMID:14718172
- RRP5: null, heterozygous diploid, systematic mutation set PMID:14718172
- RRP9: null, heterozygous diploid, systematic mutation set PMID:14718172
- RSC2: null, heterozygous diploid, systematic mutation set PMID:14718172
- RSC4: null, heterozygous diploid, systematic mutation set PMID:14718172
- RSO55: null, heterozygous diploid, systematic mutation set PMID:14718172
- RTS1: null, heterozygous diploid, systematic mutation set PMID:14718172
- SBP1: null, heterozygous diploid, systematic mutation set PMID:14718172
- SCC2: null, heterozygous diploid, systematic mutation set PMID:14718172
- SCJ1: null, heterozygous diploid, systematic mutation set PMID:14718172
- SDO1: null, heterozygous diploid, systematic mutation set PMID:14718172
- SEC16: null, heterozygous diploid, systematic mutation set PMID:14718172
- SEC61: null, heterozygous diploid, systematic mutation set PMID:14718172
- SEC62: null, heterozygous diploid, systematic mutation set PMID:14718172
- SEC7: null, heterozygous diploid, systematic mutation set PMID:14718172
- SEC72: null, heterozygous diploid, systematic mutation set PMID:14718172
- SEC9: null, heterozygous diploid, systematic mutation set PMID:14718172
- SET2: null, heterozygous diploid, systematic mutation set PMID:14718172
- SET6: null, heterozygous diploid, systematic mutation set PMID:14718172
- SFH1: null, heterozygous diploid, systematic mutation set PMID:14718172
- SKA1: null, heterozygous diploid, systematic mutation set PMID:14718172
- SLD2: null, heterozygous diploid, systematic mutation set PMID:14718172
- SMI1: null, heterozygous diploid, systematic mutation set PMID:14718172
- SNF7 (ESCRT-III subunit protein SNF7): null, heterozygous diploid, systematic mutation set PMID:14718172
- SNX3: null, heterozygous diploid, systematic mutation set PMID:14718172
- SOF1: null, heterozygous diploid, systematic mutation set PMID:14718172
- SPC97: null, heterozygous diploid, systematic mutation set PMID:14718172
- SPH1: null, heterozygous diploid, systematic mutation set PMID:14718172
- SPO22: null, heterozygous diploid, systematic mutation set PMID:14718172
- SPR1: null, heterozygous diploid, systematic mutation set PMID:14718172
- SPT20: null, classical genetics, increased sensitivity to treatment with imipramine at the MIC50 concentration where 390 μM is the MI PMID:28087837
- SRN2: null, heterozygous diploid, systematic mutation set PMID:14718172
- SSD1: null, heterozygous diploid, systematic mutation set PMID:14718172
- SSO2: null, heterozygous diploid, systematic mutation set PMID:14718172
- STE4: null, heterozygous diploid, systematic mutation set PMID:14718172
- STT3 (dolichyl-diphosphooligosaccharide--protein glycosyltransferase subunit STT3): null, heterozygous diploid, systematic mutation set PMID:14718172
- SVF1: null, heterozygous diploid, systematic mutation set PMID:14718172
- SWC4: null, heterozygous diploid, systematic mutation set PMID:14718172
- SWI1: null, heterozygous diploid, systematic mutation set PMID:14718172
- SWI3: null, heterozygous diploid, systematic mutation set PMID:14718172
- SWR1: null, heterozygous diploid, systematic mutation set PMID:14718172
- TAF5: null, heterozygous diploid, systematic mutation set PMID:14718172
- TAG1 (Tag1p): null, heterozygous diploid, systematic mutation set PMID:14718172
- TEN1: null, heterozygous diploid, systematic mutation set PMID:14718172
- THI4: null, heterozygous diploid, systematic mutation set PMID:14718172
- THS1: null, heterozygous diploid, systematic mutation set PMID:14718172
- TIF3: null, heterozygous diploid, systematic mutation set PMID:14718172
- TIS11: null, heterozygous diploid, systematic mutation set PMID:14718172
- TOA1: null, heterozygous diploid, systematic mutation set PMID:14718172
- TOM6: null, heterozygous diploid, systematic mutation set PMID:14718172
- TOM71: null, heterozygous diploid, systematic mutation set PMID:14718172
- TOS4: null, heterozygous diploid, systematic mutation set PMID:14718172
- TPK2: null, heterozygous diploid, systematic mutation set PMID:14718172
- TPS3: null, heterozygous diploid, systematic mutation set PMID:14718172
- TRE2: null, heterozygous diploid, systematic mutation set PMID:14718172
- TRS33 (Trs33p): null, heterozygous diploid, systematic mutation set PMID:14718172
- TRS65: null, heterozygous diploid, systematic mutation set PMID:14718172
- TYS1: null, heterozygous diploid, systematic mutation set PMID:14718172
- UBC1: null, heterozygous diploid, systematic mutation set PMID:14718172
- UBP8: null, heterozygous diploid, systematic mutation set PMID:14718172
- ULA1: null, heterozygous diploid, systematic mutation set PMID:14718172
- UTP11: null, heterozygous diploid, systematic mutation set PMID:14718172
- UTP4: null, heterozygous diploid, systematic mutation set PMID:14718172
- UTP7: null, heterozygous diploid, systematic mutation set PMID:14718172
- UTP9: null, heterozygous diploid, systematic mutation set PMID:14718172
- VHS1: null, heterozygous diploid, systematic mutation set PMID:14718172
- VMA21: null, heterozygous diploid, systematic mutation set PMID:14718172
- VPS65: null, heterozygous diploid, systematic mutation set PMID:14718172
- VPS74: null, heterozygous diploid, systematic mutation set PMID:14718172
- XDJ1: null, heterozygous diploid, systematic mutation set PMID:14718172
- YBL065W: null, heterozygous diploid, systematic mutation set PMID:14718172
- YCS4: null, heterozygous diploid, systematic mutation set PMID:14718172
- YDR053W: null, heterozygous diploid, systematic mutation set PMID:14718172
- YDR061W: null, heterozygous diploid, systematic mutation set PMID:14718172
- YDR535C: null, heterozygous diploid, systematic mutation set PMID:14718172
- YER034W: null, heterozygous diploid, systematic mutation set PMID:14718172
- YGR039W: null, heterozygous diploid, systematic mutation set PMID:14718172
- YGR073C: null, heterozygous diploid, systematic mutation set PMID:14718172
- YGR122W: null, heterozygous diploid, systematic mutation set PMID:14718172
- YGR160W: null, heterozygous diploid, systematic mutation set PMID:14718172
- YIL032C: null, heterozygous diploid, systematic mutation set PMID:14718172
- YIP4: null, heterozygous diploid, systematic mutation set PMID:14718172
- YKL063C: null, heterozygous diploid, systematic mutation set PMID:14718172
- YKL111C: null, heterozygous diploid, systematic mutation set PMID:14718172
- YKR015C: null, heterozygous diploid, systematic mutation set PMID:14718172
- YLR108C: null, heterozygous diploid, systematic mutation set PMID:14718172
- YLR140W: null, heterozygous diploid, systematic mutation set PMID:14718172
- YLR255C: null, heterozygous diploid, systematic mutation set PMID:14718172
- YLR279W: null, heterozygous diploid, systematic mutation set PMID:14718172
- YLR280C: null, heterozygous diploid, systematic mutation set PMID:14718172
- YLR282C: null, heterozygous diploid, systematic mutation set PMID:14718172
- YLR287C: null, heterozygous diploid, systematic mutation set PMID:14718172
- YLR294C: null, heterozygous diploid, systematic mutation set PMID:14718172
- YLR296W: null, heterozygous diploid, systematic mutation set PMID:14718172
- YLR297W (uncharacterized protein): null, heterozygous diploid, systematic mutation set PMID:14718172
- YLR311C: null, heterozygous diploid, systematic mutation set PMID:14718172
- YLR379W: null, heterozygous diploid, systematic mutation set PMID:14718172
- YML018C (uncharacterized protein): null, heterozygous diploid, systematic mutation set PMID:14718172
- YMR262W: null, heterozygous diploid, systematic mutation set PMID:14718172
- YNG1: null, heterozygous diploid, systematic mutation set PMID:14718172
- YNL190W: null, heterozygous diploid, systematic mutation set PMID:14718172
- YNL195C (uncharacterized protein): null, heterozygous diploid, systematic mutation set PMID:14718172
- YNL296W: null, heterozygous diploid, systematic mutation set PMID:14718172
- YOL050C: null, heterozygous diploid, systematic mutation set PMID:14718172
- YOR055W: null, heterozygous diploid, systematic mutation set PMID:14718172
- YOR111W: null, heterozygous diploid, systematic mutation set PMID:14718172
- YOR292C: null, heterozygous diploid, systematic mutation set PMID:14718172
- YOR342C: null, heterozygous diploid, systematic mutation set PMID:14718172
- YPL197C: null, heterozygous diploid, systematic mutation set PMID:14718172
- YPP1: null, heterozygous diploid, systematic mutation set PMID:14718172
- ZDS1: null, heterozygous diploid, systematic mutation set PMID:14718172

Phenotype: resistance to chemicals: decreased (imipramine)
Parent terms: is a resistance to chemicals: decreased
